Organism: Homo sapiens
Source: Harmonizome dataset COMPARTMENTS Text-mining Protein Localization Evidence Scores
Set type: cellular component
Association: protein-cellular component associations from automated text-mining of biomedical literature
Measurement: association by text-mining

Genes (117):
IGFBP3, IGF1, IGFBP1, IGFBP2, IGFBP5, IGFBP6, IGF2, INS, IGFBP7, PAPPA, IGFBP4, GHR, IGF1R, PAPPA2, GH1, IGFALS, INSR, LEP, SHBG, IGF2R, GHRH, TGFB1, VEGFD, HTRA1, CCN1,
IRS1, IGFBPL1, BGLAP, KLK3, CCN2, SST, PTH, SULT2A1, MS4A1, FCGR1A, GHRL, CCN6, FGF2, CCN3, ADAM12, GNRH1, GCG, PAEP, SEBOX, MSTN, LRP5, FGF7, AKT1, M6PR, ESR1,
SIGLEC6, CCN4, IL1B, LRRC70, CRIM1, IL6, PRL, MYOG, IER5L, ALB, CCN5, ALPG, ALPL, ALPP, IFI30, RNASEH2A, ANGPTL5, TNF, POMC, FGF1, IRS2, ZNF84, TGFB2, CSH1, CSH2,
NME1, CRP, FSHR, TF, TTR, FN1, CSN1S1, OBSL1, FST, TRIP12, KLHL21, CCDC8, ORM1, ANGPT4, PLG, TP53, BHMT, PGF, BMP7, PGR, TIMP1, NPY4R, GDF11, STAT5B, PDGFB,
SYDE1, CHRD, WT1, COL1A2, OSBPL5, IL15RA, CUL7, FBXO32, MIIP, TG, KLK1, PTEN, YIPF1, IL1A, EGFR, GBP5, CORIN

Set: insulin-like growth factor binding protein complex
A complex of proteins which includes the insulin-like growth factor (IGF) and a number of IGF-binding proteins. The complex plays a role in growth and development. (Gene Ontology, GO_0016942)
